Tmem63 mechanically activated ion channel subunits (MA63)
Drosophila melanogaster, FlyBase gene groups

Identifier: FBgg0001884
Parent terms: subgroup of Mechanosensitive ion channel subunits (MECHO); subgroup of Non-selective cation channel subunits (NSCC)

Members (1):
- Tmem63 (Transmembrane protein 63)
